POLB
Homo sapiens, miEAA, NPInter mature

microRNAs (19):
- hsa-miR-142-3p
- hsa-miR-144-3p
- hsa-miR-16-1-3p
- hsa-miR-216a-3p
- hsa-miR-223-3p
- hsa-miR-224-5p
- hsa-miR-27b-3p
- hsa-miR-320b
- hsa-miR-320c
- hsa-miR-320d
- hsa-miR-335-3p
- hsa-miR-3681-3p
- hsa-miR-370-3p
- hsa-miR-376a-3p
- hsa-miR-376b-3p
- hsa-miR-384
- hsa-miR-4429
- hsa-miR-506-3p
- hsa-miR-5590-3p
